Set: banf1
Organism: Homo sapiens
Source: Harmonizome dataset GeneRIF Biological Term Annotations
Set type: biological term
Association: gene-biological term associations from literature-supported statements describing functions of genes
Measurement: association by literature curation
barrier to autointegration factor 1. The protein encoded by this gene was first identified by its ability to protect retroviruses from intramolecular integration and therefore promote intermolecular integration into the host cell genome. The protein forms a homodimer which localizes to both the nucleus and cytoplasm and is specifically associated with chromosomes during mitosis. This protein binds to double stranded DNA in a non-specific manner and also binds to LEM-domain containing proteins of the nuclear envelope. This protein is thought to facilitate nuclear reassembly by binding with both DNA and inner nuclear membrane proteins and thereby recruit chromatin to the nuclear periphery. Alternative splicing results in multiple transcript variants encoding the same protein.[provided by RefSeq, Jan 2009] (NCBI Entrez Gene Database, 8815)

Genes (2):
- S100A9 (S100 calcium binding protein A9)
- BANF1 (barrier to autointegration nuclear assembly factor 1)
